Organism: Homo sapiens
Source: miEAA, miRPathDB GO Molecular function mature

microRNAs (1):
- hsa-miR-26a-5p

microRNA set: translation release factor activity
